protein localization to nuclear envelope (GO:0090435)
Homo sapiens, miEAA, GO Annotations indirect mature

microRNAs (452):
hsa-miR-4740-5p hsa-miR-498-5p hsa-miR-6083 hsa-miR-548ac hsa-miR-4297 hsa-miR-6512-3p hsa-miR-101-3p hsa-miR-4650-5p hsa-miR-1179 hsa-miR-203a-3p hsa-miR-548e-5p hsa-miR-3130-3p hsa-miR-645 hsa-miR-6786-3p hsa-miR-7157-5p hsa-miR-371b-5p hsa-let-7a-2-3p hsa-miR-125a-5p hsa-let-7b-3p hsa-miR-3919 hsa-miR-1343-3p hsa-miR-30a-3p hsa-miR-6513-5p hsa-miR-3611 hsa-miR-155-5p
hsa-miR-4481 hsa-miR-647 hsa-miR-16-5p hsa-miR-1205 hsa-miR-124-3p hsa-miR-6878-5p hsa-miR-8087 hsa-miR-6879-5p hsa-miR-7154-3p hsa-miR-210-3p hsa-miR-5004-5p hsa-miR-608 hsa-miR-6827-5p hsa-miR-4724-5p hsa-miR-6085 hsa-miR-3689c hsa-miR-4766-5p hsa-miR-7157-3p hsa-miR-6511b-5p hsa-miR-7855-5p hsa-miR-3662 hsa-miR-656-3p hsa-miR-4430 hsa-miR-4529-5p hsa-miR-124-5p
hsa-miR-5186 hsa-miR-6720-5p hsa-miR-940 hsa-miR-149-3p hsa-miR-378e hsa-miR-4671-5p hsa-miR-6783-3p hsa-miR-889-3p hsa-let-7g-3p hsa-miR-4802-3p hsa-miR-7159-3p hsa-miR-6827-3p hsa-miR-877-3p hsa-miR-5191 hsa-miR-4779 hsa-miR-6811-5p hsa-miR-874-3p hsa-miR-513c-3p hsa-miR-429 hsa-miR-7515 hsa-miR-98-3p hsa-miR-548aj-3p hsa-miR-375-3p hsa-miR-548c-3p hsa-miR-8085
hsa-miR-6889-3p hsa-miR-1322 hsa-miR-122-5p hsa-miR-522-3p hsa-miR-4689 hsa-miR-4632-5p hsa-miR-6813-5p hsa-miR-449c-3p hsa-miR-4301 hsa-miR-520d-5p hsa-miR-144-3p hsa-miR-6077 hsa-miR-7-5p hsa-miR-4668-5p hsa-miR-615-3p hsa-miR-6799-5p hsa-miR-3616-3p hsa-miR-21-5p hsa-miR-23a-3p hsa-miR-1-3p hsa-miR-4708-5p hsa-miR-4778-5p hsa-miR-4698 hsa-miR-4309 hsa-miR-1304-5p
hsa-miR-3714 hsa-miR-3915 hsa-miR-4709-3p hsa-miR-4520-3p hsa-miR-6873-5p hsa-miR-2276-3p hsa-miR-30c-1-3p hsa-miR-379-5p hsa-miR-215-5p hsa-miR-5196-5p hsa-miR-939-3p hsa-miR-4674 hsa-miR-6833-3p hsa-miR-6756-5p hsa-miR-548aq-3p hsa-miR-766-5p hsa-miR-6752-5p hsa-miR-6831-3p hsa-miR-6504-3p hsa-miR-199a-3p hsa-miR-548u hsa-miR-188-3p hsa-miR-510-3p hsa-miR-199b-3p hsa-miR-6851-5p
hsa-miR-422a hsa-miR-5586-3p hsa-miR-6885-3p hsa-miR-6737-5p hsa-miR-31-3p hsa-miR-338-3p hsa-miR-3667-5p hsa-miR-583 hsa-miR-610 hsa-miR-3689b-3p hsa-miR-3622a-5p hsa-miR-6754-5p hsa-miR-582-5p hsa-miR-4316 hsa-miR-504-3p hsa-miR-4451 hsa-let-7b-5p hsa-miR-340-5p hsa-miR-455-3p hsa-miR-1224-5p hsa-miR-224-3p hsa-miR-506-3p hsa-miR-4708-3p hsa-miR-6735-5p hsa-miR-6894-5p
hsa-miR-3122 hsa-miR-548ah-3p hsa-miR-105-5p hsa-miR-4255 hsa-miR-5090 hsa-miR-3150b-3p hsa-miR-4266 hsa-miR-4770 hsa-miR-4756-5p hsa-miR-30d-3p hsa-miR-484 hsa-miR-3153 hsa-miR-183-5p hsa-miR-1914-3p hsa-miR-6762-3p hsa-miR-6079 hsa-miR-490-3p hsa-miR-4722-5p hsa-miR-4520-2-3p hsa-miR-1301-3p hsa-miR-3665 hsa-miR-6738-5p hsa-miR-605-3p hsa-miR-200b-3p hsa-miR-4441
hsa-miR-1224-3p hsa-miR-145-5p hsa-miR-10b-3p hsa-miR-1260b hsa-miR-6858-5p hsa-miR-3156-3p hsa-miR-7106-5p hsa-miR-649 hsa-miR-744-5p hsa-let-7a-3p hsa-miR-657 hsa-miR-1827 hsa-miR-4650-3p hsa-miR-7110-5p hsa-miR-4307 hsa-miR-3158-3p hsa-miR-604 hsa-miR-505-5p hsa-miR-6853-5p hsa-miR-23c hsa-miR-4645-5p hsa-miR-6893-5p hsa-miR-24-3p hsa-miR-3613-3p hsa-miR-3650
hsa-miR-6886-5p hsa-miR-6857-3p hsa-miR-4322 hsa-miR-3202 hsa-miR-138-2-3p hsa-miR-6809-3p hsa-miR-6731-5p hsa-let-7c-3p hsa-miR-513a-3p hsa-miR-6742-3p hsa-miR-3926 hsa-miR-4310 hsa-miR-1273h-5p hsa-miR-548j-3p hsa-miR-27b-3p hsa-miR-373-3p hsa-miR-648 hsa-miR-128-3p hsa-miR-4739 hsa-miR-4536-5p hsa-miR-4437 hsa-miR-5006-5p hsa-miR-340-3p hsa-miR-6813-3p hsa-miR-190a-3p
hsa-miR-7161-5p hsa-miR-30c-2-3p hsa-miR-9-5p hsa-miR-4423-3p hsa-miR-5089-5p hsa-miR-6511a-5p hsa-miR-935 hsa-miR-4738-5p hsa-miR-548d-3p hsa-miR-6132 hsa-miR-4533 hsa-miR-6780a-5p hsa-miR-6742-5p hsa-miR-4520-5p hsa-miR-4784 hsa-miR-3689a-3p hsa-miR-218-5p hsa-miR-8055 hsa-miR-1269b hsa-miR-1197 hsa-miR-6778-5p hsa-miR-423-5p hsa-miR-296-5p hsa-miR-3123 hsa-miR-493-3p
hsa-miR-6882-3p hsa-miR-511-3p hsa-miR-372-5p hsa-miR-3913-5p hsa-miR-548z hsa-let-7e-5p hsa-miR-4651 hsa-miR-5008-3p hsa-miR-4753-5p hsa-miR-6821-5p hsa-miR-6739-5p hsa-miR-548x-3p hsa-miR-466 hsa-miR-4433b-3p hsa-miR-154-5p hsa-miR-378c hsa-miR-4684-5p hsa-miR-320a-3p hsa-miR-6734-5p hsa-miR-3074-5p hsa-miR-493-5p hsa-miR-219b-3p hsa-miR-371a-5p hsa-miR-485-5p hsa-miR-3606-3p
hsa-miR-3065-3p hsa-miR-26b-5p hsa-miR-378i hsa-miR-1256 hsa-miR-300 hsa-miR-6733-5p hsa-miR-3180-5p hsa-miR-636 hsa-miR-3975 hsa-miR-4745-5p hsa-miR-4727-3p hsa-miR-548ae-3p hsa-miR-4649-3p hsa-miR-23b-3p hsa-miR-3184-3p hsa-miR-335-5p hsa-miR-92a-1-5p hsa-miR-6779-5p hsa-miR-4781-5p hsa-miR-3659 hsa-miR-5581-5p hsa-miR-4755-3p hsa-miR-3184-5p hsa-miR-524-5p hsa-miR-381-3p
hsa-miR-4710 hsa-miR-7843-5p hsa-miR-6775-5p hsa-miR-143-3p hsa-miR-3120-3p hsa-miR-4672 hsa-miR-548s hsa-miR-5189-3p hsa-miR-15a-3p hsa-miR-30e-3p hsa-miR-142-3p hsa-miR-887-5p hsa-miR-27a-3p hsa-miR-4664-5p hsa-miR-378f hsa-miR-6088 hsa-let-7a-5p hsa-miR-22-3p hsa-miR-18a-3p hsa-miR-551b-5p hsa-miR-4728-5p hsa-miR-6884-5p hsa-miR-18a-5p hsa-miR-4515 hsa-miR-4666a-3p
hsa-miR-6842-5p hsa-miR-4769-5p hsa-miR-651-3p hsa-miR-3613-5p hsa-miR-100-5p hsa-miR-3529-5p hsa-miR-4467 hsa-miR-509-3-5p hsa-miR-1269a hsa-miR-3686 hsa-miR-5195-3p hsa-miR-4436b-3p hsa-miR-4747-5p hsa-miR-4282 hsa-miR-1233-5p hsa-miR-7977 hsa-miR-4444 hsa-let-7f-1-3p hsa-miR-877-5p hsa-miR-627-3p hsa-miR-130a-5p hsa-miR-4795-5p hsa-miR-6852-5p hsa-miR-193b-3p hsa-miR-1284
hsa-miR-7156-3p hsa-miR-342-5p hsa-miR-564 hsa-miR-4793-3p hsa-miR-3689d hsa-miR-33a-3p hsa-miR-1246 hsa-miR-450a-1-3p hsa-miR-4768-3p hsa-miR-5047 hsa-miR-302f hsa-miR-4668-3p hsa-miR-3135b hsa-miR-5011-5p hsa-miR-6125 hsa-miR-765 hsa-miR-3928-3p hsa-miR-296-3p hsa-miR-30a-5p hsa-miR-6747-5p hsa-miR-548h-3p hsa-miR-383-3p hsa-miR-5584-5p hsa-miR-378h hsa-miR-6835-3p
hsa-miR-4660 hsa-miR-378a-3p hsa-miR-4284 hsa-miR-370-3p hsa-miR-885-3p hsa-miR-4263 hsa-miR-593-5p hsa-miR-548bb-3p hsa-miR-3652 hsa-miR-92a-3p hsa-miR-6819-5p hsa-miR-4487 hsa-miR-1288-3p hsa-miR-4673 hsa-miR-320e hsa-miR-6788-5p hsa-miR-1910-3p hsa-miR-3198 hsa-miR-145-3p hsa-miR-192-5p hsa-miR-6771-3p hsa-miR-8063 hsa-miR-600 hsa-miR-6766-5p hsa-miR-6757-5p
hsa-miR-5582-5p hsa-miR-6134 hsa-miR-577 hsa-miR-2467-5p hsa-miR-6768-5p hsa-miR-8069 hsa-miR-5194 hsa-miR-942-3p hsa-miR-544b hsa-miR-6778-3p hsa-miR-3937 hsa-miR-29b-2-5p hsa-miR-30b-3p hsa-miR-200c-3p hsa-miR-7853-5p hsa-miR-3179 hsa-miR-378b hsa-miR-2467-3p hsa-miR-7847-3p hsa-miR-4270 hsa-miR-3163 hsa-miR-6516-5p hsa-miR-6721-5p hsa-miR-6883-5p hsa-miR-616-5p
hsa-miR-1260a hsa-miR-561-3p hsa-miR-548am-3p hsa-miR-6812-5p hsa-miR-1296-3p hsa-miR-27a-5p hsa-miR-205-5p hsa-miR-1295b-3p hsa-miR-8086 hsa-miR-3188 hsa-miR-1248 hsa-miR-4768-5p hsa-miR-874-5p hsa-miR-378d hsa-miR-3941 hsa-miR-6785-5p hsa-miR-378g hsa-miR-4695-5p hsa-miR-1321 hsa-miR-373-5p hsa-miR-6737-3p hsa-miR-4482-3p hsa-miR-6808-5p hsa-miR-4654 hsa-miR-6880-5p
hsa-miR-6893-3p hsa-miR-6836-5p
